Organism: Homo sapiens
Source: Probes & Drugs

Targets (17):
- MAPK1 (mitogen-activated protein kinase 1): biochemical pActivity 4.8
- CHRM1 (cholinergic receptor muscarinic 1): biochemical pActivity 4.9
- PMP22 (peripheral myelin protein 22): biochemical pActivity 4.12
- CYP2D6 (cytochrome P450 family 2 subfamily D member 6 (gene/pseudogene)): biochemical pActivity 4.9
- CYP3A4 (cytochrome P450 family 3 subfamily A member 4): biochemical pActivity 5.1
- MTOR (mechanistic target of rapamycin kinase): cellular pActivity 4.73
- NFO: biochemical pActivity 6.55
- CYP1A2 (cytochrome P450 family 1 subfamily A member 2): biochemical pActivity 5.0
- HTR6 (5-hydroxytryptamine receptor 6): agonist; biochemical pActivity 6.1
- HTR1A (5-hydroxytryptamine receptor 1A): agonist; biochemical pActivity 8.9
- TSHR (thyroid stimulating hormone receptor): biochemical pActivity 5.2
- BLM (BLM RecQ like helicase): biochemical pActivity 4.25
- MAPT (microtubule associated protein tau): biochemical pActivity 5.38
- THPO (thrombopoietin): biochemical pActivity 5.5
- CYP2C19 (cytochrome P450 family 2 subfamily C member 19): biochemical pActivity 5.1
- NFKB1 (nuclear factor kappa B subunit 1): biochemical pActivity 6.0
- ALDH1A1 (aldehyde dehydrogenase 1 family member A1): biochemical pActivity 4.45

Compound: LY 165,163
